THAP5 (Homo sapiens): relations recorded in curated interaction databases

THAP5 interacts with ABRAXAS2 (BioGRID) [PMID 21195082]; DDX39A (BioGRID) [PMID 32393512]; EXOC1 (IntAct) [PMID 31413325]; KIF23 (BioGRID) [PMID 31586073]; PICK1 (BioGRID) [PMID 33961781]; SKIL (BIND/IntAct/BioGRID) [PMID 15231748]; WHAMMP3 (BioGRID) [PMID 33961781].